Organism: Canis lupus familiaris
Source: Gene Ontology annotations
Aspect: biological process
Evidence codes: IEA electronic annotation; ISS sequence or structural similarity

Genes annotated directly (1):
- NPPA (natriuretic peptide A): involved in, ISS

Genes annotated directly: involved in, IEA (8):
CORIN, CRH, CRHBP, ENDOU, HPGD, MMP2, OXTR, PRL

Further genes annotated to more specific terms (9):
- CYP27B1 (cytochrome P450 family 27 subfamily B member 1)
- DCAF13 (DDB1 and CUL4 associated factor 13)
- FUT7 (fucosyltransferase 7)
- GHRL (ghrelin and obestatin prepropeptide)
- HAVCR2 (hepatitis A virus cellular receptor 2)
- NDRG3 (NDRG family member 3)
- PCSK5 (proprotein convertase subtilisin/kexin type 5)
- TPPP3 (tubulin polymerization promoting protein family member 3)
- VDR (vitamin D receptor)

GO term: female pregnancy
The set of physiological processes that allow an embryo or foetus to develop within the body of a female animal. It covers the time from fertilization of a female ovum by a male spermatozoon until birth.
Identifier: GO:0007565
Synonyms: gestation
Parent terms: is a multi-organism reproductive process; is a multi-multicellular organism process
Child terms with annotated genes: embryo implantation (4); maternal process involved in female pregnancy (7)
